# Cystitis

Organism: Homo sapiens
Source: Harmonizome dataset HuGE Navigator Gene-Phenotype Associations
Set type: phenotype
Association: gene-phenotype associations by automated GWAS curation
Measurement: genetic association by text-mining

Genes (10):
- TICAM2 (TIR domain containing adaptor molecule 2)
- MYD88 (MYD88 innate immune signal transduction adaptor)
- TLR1 (toll like receptor 1)
- TGFB1 (transforming growth factor beta 1)
- TIRAP (TIR domain containing adaptor protein)
- TLR4 (toll like receptor 4)
- TLR5 (toll like receptor 5)
- TLR2 (toll like receptor 2)
- TLR6 (toll like receptor 6)
- TICAM1 (TIR domain containing adaptor molecule 1)
